Organism: Bos taurus
Source: Gene Ontology annotations
Aspect: molecular function
Evidence codes: IBA biological aspect of ancestor; IEA electronic annotation; ISS sequence or structural similarity

Genes annotated directly (4):
- MAP3K15: enables, IEA; IBA
- MAP3K20: enables, IEA; IBA
- MAP3K5: enables, IEA; IBA
- MAP3K7: enables, IEA; ISS; IBA

Genes annotated directly: enables, IEA (15):
LRRK2, MAP3K1, MAP3K10, MAP3K11, MAP3K12, MAP3K13, MAP3K14, MAP3K2, MAP3K21, MAP3K3, MAP3K4, MAP3K6, MAP3K8, MAP3K9, RAF1

Further genes annotated to more specific terms (1):
RIPK2

GO term: MAP kinase kinase kinase activity
Catalysis of the phosphorylation and activation of a MAP kinase kinase; each MAP kinase kinase can be phosphorylated by any of several MAP kinase kinase kinases.
Identifier: GO:0004709
Synonyms: MAPK/ERK kinase kinase activity; MEKK activity
Parent terms: is a protein serine/threonine kinase activity
Child terms with annotated genes: JUN kinase kinase kinase activity (7)
